Organism: Homo sapiens
Source: Enrichr library Rummagene signatures
Set type: gene sets mined from supplementary tables of open-access papers
Resource: https://rummagene.com/

Labelled down (133):
DDA1 EEF2K EIF2AK4 EXOSC5 FYRD1 FZD2 GSTM4 H1-0 H1-2 HEXD HNRNPUL1 ITPRID2 KDM2A KLHL18 LANCL2 LTBR MAP2K3 MAPK7 MAPKAPK3 MBD2 MCAT MCCC2 MEN1 MLXIP MPP7
MRI1 MRPS16 MTA2 MTR MYBBP1A NAA10 NAA60 NADK NCOA2 NET1 NME1-NME2 NME2 NME2P1 NOP14 NUP85 OPLAH ORC1 ORMDL3 OTC PABPC4 PBX1 PDCD11 PGPEP1 PHRF1 PIP5K1C
PLEC POLR2H POLR3H PPCDC PPRC1 PRCC PRKDC PROSER1 PTDSS2 PTK2B RAPGEF1 RB1CC1 RBPJ RFT1 RLIM RNPEPL1 RPL39 RPS2 RPS6KA4 RPS6KB2 SAMHD1 SCRIB SEMA4G SETMAR SLC25A16
SLC25A19 SLC2A8 SLC31A1 SLC35E1 SNRNP70 SP1 SPAG9 SPRED2 SPRY1 SPSB3 SPTY2D1 SRCAP STIM1 STOX1 SULT1A1 SULT1A2 SULT1A3 SULT1A4 SYMPK SYVN1 TAF1C TAF1D TAF8 TBC1D13 TCERG1
TCFL5 TFE3 TICAM1 TMEM129 TOMM40 TP53INP1 TRIB2 TRIM8 TTC23 TTLL5 U2AF2 UBXN8 ULBP1 ULBP2 ULBP3 USP42 VHL WIPI2 WIZ ZBTB16 ZBTB7A ZFHX3 ZMIZ2 ZNF326 ZNF362
ZNF444 ZNF629 ZNF664 ZNF768 ZSCAN5A ZSCAN5B ZSCAN5C ZSCAN5DP

Gene list: PMC6547541-13059 2019 1713 MOESM2 ESM.xlsx-Clo DN-Unnamed 29
Study: PMC6547541
